MP_ABNORMAL_PARENTAL_BEHAVIOR
Mus musculus, MSigDB 2026.2.Mm, Mammalian Phenotype Ontology

altered behavior of animals that affects the ability of offspring to survive

Exact source: MP:0002068

Members (163):
Tmie, Kcnj6, Pcdh15, Tbx15, Prlr, Ube3a, Gnal, Gtf2ird1, Slc7a7, Fign, Atp13a2, Irs4, Grin1, Dgki, Whrn, Mbp, Rims1, Plin2, Khdrbs1, Sox1, Fosb, Adcyap1, Sirt6, Nsdhl, Fmn2,
Cdh23, Gabra1, Lgi4, Ldoc1, Ctnna2, Nr2e1, Myt1l, Ocln, Kalrn, Glb1, Inhbb, Selenop, Hyal2, Nek8, Chst8, Ing1, Adgrl1, Oxtr, Tph2, Glrb, Shank2, Cntnap2, Map6, Slc35c1, Arv1,
Dock7, Vmn2r65, Ptpra, Vrk3, Spta1, Dgcr8, Ptprf, Neurl1a, Lrrc7, Crebrf, Per2, Mgat5, Chd7, Iglon5, Tpst1, Magel2, Grm1, Espn, Lrp4, Npas3, Grb7, Rnf213, Ndufs4, Fyn, Xrcc5,
Apc, Mpzl3, Cacng8, Xrcc6, Zeb1, Nacc1, Slc12a2, Usp46, Hnf4g, Snap91, Nmbr, Ube3b, Cux1, Adcy3, Ap3b1, Cort, Esr1, Thra, Sirt1, Shank3, Tnfsf11, Oca2, Gng8, Ambp, Tusc2,
Ccnd1, Pah, Crebbp, Hoxb2, Cyp19a1, Mbd2, Myo7a, Bex3, Gprasp2, Orai1, Sh3rf2, Ccdc157, Hivep2, Rims2, Epha4, Mgat2, Foxb1, Cdkl5, Dscam, Kcnt1, Mcoln3, Hr, Peg3, Crtc1, Rora,
Afap1, Bdnf, Nags, Gpr88, Slc6a3, Edaradd, Mitf, Anxa4, Nrxn1, Gabrb3, Gabrd, Scn1a, Mecp2, Cadps2, Gatad2b, Sftpb, Gnb1, Nos1, Tuba1a, Dvl1, Col5a2, Hmga2, Pex5l, Ddc, Dlg4,
Shank1, Oxt, Aebp1, Aplnr, Cspg5, Cacna1a, Mocos, Mybl1, Apoe, Camk2b, Tfap2a, Ube2q1, Mest
